Organism: Mus musculus
Source: Enrichr library MGI Mammalian Phenotype 2017
Set type: genes associated with a phenotype

Genes (22):
Atad5, Bub1b, Cdkn1a, Cdkn2a, Cdkn2c, Flt3, Foxo3, Htatip2, Kras, Met, Msh2, Pinx1, Prdm2, Prdx1, Prkar1a, Rbm38, Tnk1, TP53BP2, Trp53, Trp73, Tsc1, Tusc2

Set: MP:0003667 increased hemangiosarcoma incidence
